Typhus group rickettsial disease
Homo sapiens, DisGeNET, all sources

UMLS: C0343758
Class: Disease or Syndrome

Score below 0.1, mostly text-mined (8):
CS, HSPD1, ACTB, DDT, CXCL1, CXCL2, P3H3, TRIT1
